Felis silvestris lybica: curated Gene Ontology annotations
Source: UniProt-GOA
Evidence codes: ISS sequence or structural similarity

proton-transporting ATP synthase complex (cellular component, GO:0045259)
- MT-ATP8 (ATP synthase protein 8): part of, ISS
